Factor: MITF (melanocyte inducing transcription factor) (part 5 of 8)
Species: Homo sapiens
Database: GTRD 20.06
Method: at least one ChIP-seq meta-cluster of the factor in the promoter, -1000 to +100 bp from the transcription start site

Bound genes, continued:
ATP8B4, ENSG00000258288, ENSG00000231920, RHNO1, GAPLINC, ENSG00000225138, FSD1L, GAL3ST1, MARCHF7, ENSG00000254678, CRISP1, AP1M1, CD109, RPPH1, MIRLET7IHG, CUTALP, ABHD4, ENSG00000279613, HYI-AS1, AP006621.4, TSC22D1, LINC02290, FBXO3, MANBAL, NEUROG3,
EPM2A, ADD3-AS1, INTS5, ENSG00000234261, PDCD2L, SDE2, NAMPT-AS1, ANKRD24, ANKRD35, TUSC1, RRAGD, SCUBE1, CDK2AP1, UBE2G2, ACVR1, AC092849.2, WDR83OS, SLC25A27, TNR, VPS28, MT-ATP6, LOC107985028, AC079313.2, PUM3, AC098587.1,
ENSG00000240180, ENSG00000280139, GPR162, TAF7L, ERICH6, RGL4, ZCCHC9, ARF6, ALDH5A1, IHH, AC112211.1, RNA5SP40, AC026770.1, WHAMM, RPL10P15, NCR3, HSPB2, VSTM2L, MMP17, IFIT1, AC107892.1, CENPA, CA9, BMP7, MICU3,
AC007950.2, RNU12, ARID5A, SLEAR, ENSG00000141979, AC074099.1, Z93241.1, AC128687.2, SCAMP1, CAMKK1, RWDD1, ENSG00000279450, RPL32P3, AC073176.1, AC090791.1, FN3K, FBN3, WDR1, EEF1DP5, LINC00629, ENSG00000279075, MYLK2, LOC107984851, C4orf51, AL353150.1,
MIR1537, CAMK2D, AC087190.2, WIZ, ARMC6, ENSG00000179038, ENSG00000233211, HDGFL2, AGL, NECAP2, PRAM1, PXMP2, OR10A4, HDGFL3, GAB2, WDR90, SDHC, ENSG00000235494, AKAP1, SLC26A2, PPP1R3F, AC073283.2, FAM156A, DDX27, C10orf95-AS1,
WDR45B, ENSG00000273331, CPVL-AS2, ZNF521, SNRPD2, ENSG00000200084, DCTD, ADCYAP1R1, LIX1L-AS1, RABEP1, MIR3199-2, ENSG00000270299, ENSG00000264589, ENSG00000279140, PSMD8, LRRC36, RNU6-993P, RYK, CAPN3, GALNT14, MED24, ENSG00000271180, TESPA1, OGG1, ENSG00000253618,
TNFAIP1, INKA2-AS1, PPP1R3B, RPS16, REXO4, TMEM14A, LRRC8E, C22orf31, ENSG00000241621, AC018926.2, SNORD13, FAM239C, CUTA, ENSG00000220204, GLI3, SHARPIN, BABAM2, DNAJC25, TSGA10, ENSG00000236972, PRR7, ARHGEF16, ENSG00000269755, FBXO9, ALG14,
LCTL, SAMD14, CAPZA2, CPEB1-AS1, THAP12, LINC02547, AC027088.1, NUP85, ENSG00000230212, POLR3E, ADAMTS20, GSN-AS1, HSDL1, CD247, RN7SL2, PSMC2, SNX32, PSMB2, UBL3, EXTL3, VN1R71P, FBXW5, ITGAE, SLC9D1, SNORD88C,
NMB, DNAJC15, GLRA3, AC003102.1, SNN, MRPS15, PPP1R21, GMEB1, EFNB3, LRRIQ3, RFX1, AL357673.2, SLC16A1, LOC107985532, RINL, ECHDC3, DTX3, ENSG00000278041, SEPTIN3, PDGFC, ENSG00000277192, AC018761.2, VPS13B-DT, ANKRD36BP2, EPS15,
LDLRAD3, SENP1, FABP5, LEPR, THOC7-AS1, RNVU1-14, SLC35E3, MRPL54, NOS3, RN7SKP123, ENSG00000232983, SPIN2B, RNU6-789P, GDF3, ENSG00000247134, AP004609.1, ANKRD39, RNASEH1-DT, ATP6V1G2-DDX39B, ATRN, CHAC2, CADM1, ENSG00000242242, ENSG00000256861, GGPS1,
DDERMMAL, PHLDA2, USB1, FOXRED2, SH3D19, RSBN1L, AL008635.1, DOCK1, TSPO, INPP1, COX10-DT, FBXO11, ENSG00000267618, RBM17, LAMTOR4, TRAK1, ANKS1B, CIBAR2, ORMDL1, TPST2, MIR5695, CRIPTO, PIP5KL1, MLEC, ANXA11,
HOXB3, BNIP2, ENSG00000260413, AC022098.4, ENSG00000205682, SNX24, H2BC15, NSG2, CCDC88A, Z82244.2, ENSG00000239405, LEFTY2, LL0XNC01-250H12.3, CSGALNACT1, ENSG00000236527, BCL2L2, AC010198.1, AC135050.3, AC017104.1, PYDC1, HMGB2, AL021878.2, CKMT2-AS1, SH3BP5, ZNF564,
AZGP1P1, LZTS3, DHRS4L1, GBE1, PRRT1, SZT2-AS1, PKP2, ENSG00000256342, AC139530.1, PPP1CC, CFAP298-TCP10L, RPS6KC1, ENSG00000213888, ENSG00000224711, EMD, BANF2, MCC, PIGH, SH3GL3, ENSG00000256128, KLF13, ENSG00000218617, RNVU1-6, MTA3, SACK1G,
SKAP1-AS2, TOM1, TRAPPC14, SULT1A1, LOC124901405, PDZD2, DLEU2, GLT8D2, ACAD10, TRAF5, AC084781.1, ENSG00000116957, ENSG00000232874, MKLN1-AS, ACE2, POLB, CDCA4, AL136131.3, VCL, EARS2, AL033528.2, SUSD1, ZNF572, PRDM12, THAP4,
H2AC11, AC104794.2, BCRP7, LRIG3-DT, TENT5B, ENSG00000267036, CERT1, ZNF778, ADAR, LOC124904890, AL121772.2, SERPINB6, MAP3K8, GPR143, SPON2, STAG3L4, FER, VSTM2A, IGSF8, ELOVL7, MAP2K3, DEMA1, CD83, GIMAP5, ENSG00000176222,
PAG1, DNAAF3, MGC16275, RAET1K, ENSG00000282097, MAP3K7CL, CA7, SMURF1, MIR26B, ENSG00000260352, UBE2L3, MRPS23, TBK1, EXTL3-AS1, LINC02202, AC021678.2, ZFAS1, EOGT, FOXB2, NGRN, ENSG00000259155, SRI, SHC2, SLC25A34, IRX6,
ARL6IP1, LOC107984827, SRSF11, CHD7, ENSG00000255546, TMEM59, MRPL58, MTFP1, QSOX2, ENSG00000242444, PCDH10, COQ8B, ENSG00000265028, TMEM14B, NAGPA-AS1, DRC10, OR6U2P, MIR6720, TMEM131, NLGN4X, ENSG00000238022, ZNF669, LINC02633, PABPC1L, CYP17A1,
AC009093.4, FAM66B, LYST, LINC00607, ACTR6, ENSG00000248408, LINC02987, LINC02403, MAPK14, CCNK, RBFOX3, NRL, CFAP68, RABGAP1L-DT, CFLAR, GIPC2, ENSG00000262708, ENSG00000232618, TNFSF4, ENSG00000187999, ENSG00000220804, CBX1, FGF5, AMPD2, ZNF56P,
SVIL, R3HDM2, NXPH1, MAL2, SRP9, ENSG00000264970, ENSG00000234494, SAXO6, U2SURP-AS1, SF3B6, CLEC17A, MIR5691, ENSG00000236491, CDKN2B-AS1, NCAM1, MISFA, ENSG00000279277, FAM120AOS, NFE2L1-DT, PER3, SLC16A3, MRPL53, LINC00705, EEA1, TMEM38A,
ADGRL3, LINC02259, GAS2L3, CFAP43, ENSG00000226239, PIK3C2B, NACA4P, PINX1, UBAP1, NCKAP5-AS2, AL355482.1, ENSG00000184844, TRIM14, KATNA1, PEX19, ZHX2, LOC124904039, RTBDN-AS1, ENSG00000283511, SCRN3, LSM10, AC114730.2, ENSG00000278862, GPM6A, LOC102724849,
GRB7, ENSG00000188185, HBS1L, AC074135.1, ENSG00000280916, AC012313.9, CYB5R5, CD276, ENSG00000231398, HIBADH, AC123912.2, NR2F1-AS1, AL357314.1, ENSG00000232389, HINT2, FYN, ENSG00000273217, SMIM5, RBFA, SHROOM1, MRPL32, MVK, TAF1B, IFI27L2, MTHFD1,
PDCD7, CD3E, PDK1, KCNJ8, NR1H2, STRAP, TFAP2A, ENSG00000259702, AL592295.4, TNRC6A, BUD31, POMT1, TAB1, MAK16, ENSG00000269419, ENSG00000240790, ANLN, B3GALT2, PRIMPOL, ENSG00000242337, SUFU, EPS8, SLC68A1, LYSMD3, CRIM1,
ENSG00000253549, ENSG00000281010, SMARCC1, MPZ, ENSG00000279695, DEPDC4, GOT2P6, JPT1, SLC61A1, AK6, PROSER2, KPNA5, ENSG00000254699, JAM3, AC010980.1, SNRK, COG1, CPSF2, CRACR2A, NPM1, TMX1, DENND5A, LOC100130121, SAT2, SLC38A3,
ENSG00000274322, NICN1, LINC00517, CCDC71, ENSG00000231196, SGCE, CASP6, GREM2, KCNH6, SNAI2, TXNDC17, H2AC4, WARS2-AS1, ALDOC, C19orf44, AC010333.3, ENSG00000251182, ENSG00000263884, EIF3G, ACTR2, SNORD93, ZNF518A, KCNV1, ZNF441, PDE4C,
PAFAH2, SNX33, LINC01537, RPN1, GMDS, FBXW2, ATP8A2P2, EIF3A, FAM184A, ENSG00000231802, DIP2C, AC068944.1, WFDC3, RBPMS-AS1, VTI1B, HOOK2, IRAK4, C22orf39, ENSG00000261067, TRIM16, MIR589, AL160271.2, ENSG00000258694, ZSCAN10, FTH1,
ENSG00000250600, MTND5P34, GPR155, GRAMD4P8, NEDD4, HDHD2, STX18-IT1, ENSG00000169662, ATP8A2, CYP27A1, AL133243.2, LOC124905119, STX10, ZNF670-ZNF695, RN7SL535P, ENSG00000220256, GH1, ATL1, LACC1, HAND2, C17orf100, JAML, PARGP1, DCAF12L1, UPF1,
ENSG00000133961, ENSG00000226827, STIMATE-MUSTN1, FOXN4, TMEM30A-DT, DUSP8, LINC01482, RIN2, AC006111.1, OSBPL3, LRRC38, SMIM24, CD44-DT, CHMP1B, ENSG00000214439, RPS8, ANGEL1, ZNF563, TMEM184C, TAF9, LINC-PINT, ENSG00000257289, MLH1, FARS2, RPL8P5,
FBXO2, CDC50A, CEPT1, RUSF1-DT, MSMP, RPL7P49, BZW1, NAIF1, PPP1R9B, LOHAN2, TRBV7-4, SLC31A1, SLC39A7, ENSG00000260608, REEP4, COL22A1, EFNA3, NSMCE2, MICOS10-DT, SLC35H1, FUBP3, AL139099.4, ETV3L, TEPSIN, TMEM141,
TCF7L1, RNASEH2B, ENSG00000254010, ENSG00000267383, DGLUCY, MIR6864, SLC25A5, PDSS2, AC009242.1, AVL9, ENSG00000235997, ENSG00000250603, RPS13, FTX, NFKB2, AL020996.1, DCSTAMP, AC008734.2, ENSG00000283583, LOC124900501, KLK8, ENSG00000270598, COL4A2, ZNF732, NR2F6,
DNMT1, SYS1-DBNDD2, LINC00339, STING1, LINC02251, LOC124905134, EIF4EBP2, LPAR5, KBTBD4, DAAM2-AS1, ENSG00000243501, TMEM134, TK1, KDM7A, SPATA24, NTF3, S100A6, ENSG00000248803, JMJD4P1, HMCN1, PAFAH1B3, MIR451B, ZFP92, MIX23, MIR5698,
TP53RK, C3, AC023983.2, AGO3, GARIN2, THNSL1, CDO1, ENSG00000279255, MAP7D1, RANGRF, AMZ2P1, ANKMY2, APCDD1L, AC130343.2, PPP1R15A, DPY19L2P3, F11, C2CD2L, ENSG00000253395, ENSG00000253330, BRSK2, CNBD1, RRAD, ENSG00000279811, NEDD1,
AC093627.7, ISCA2, AL354824.1, PROX1, RNF215, AC004257.1, WDR35, CAPZB, ENSG00000279229, CXCR6, RNF44, PPFIA1, THBS4-AS1, ENSG00000164393, ENSG00000263620, ENSG00000166272, DEF8, SREK1IP1P2, CAPN5, LCN12, RNF141, ITGB1, C19orf81, MRPL42P6, ENSG00000270347,
EIF1AX, TIGD2, ENSG00000260602, ZNF212, PKP4, MIR4286, LARP7, ATP6V1G1, ENSG00000277602, UNC45A, AC068295.1, SBNO2, NMRAL1, HDAC4-AS1, HTRA2, CALB1, SIGLEC8, SLC26A10P, LIPE, TOPORS, PSMA5, AL512598.1, SAMD13, PCNX4, CDH5,
TBC1D8B, DENND4C, C2orf69, RTL8C, ENSG00000233491, COMMD3, ENSG00000247311, AIDA, ENSG00000265883, TMEM132E, ENSG00000270110, TRABD-AS1, SERPINB5, TTYH2, TMEM109-DT, SERINC2, ENSG00000272679, CLMN, ALG11, CTNNBL1, ICMT-DT, AC003092.1, NEURL1, ZNF548, ENSG00000259164,
TZMP1, ENSG00000270605, TTC38, TMEM41A, EPB41L2, PRKCE, UBC, MIR3189, SGSH, ENSG00000254791, ENSG00000272172, YIPF2, ENSG00000225827, SRSF6, ERI3, TARS1, ENSG00000248775, AC010997.3, ENSG00000255125, CFAP58-DT, PCYOX1, NME5, MIR3166, MIR1207, PRDM5,
PDGFB, LOC124903031, ENPP7, CENPK, CTSZ, AL596442.2, LINC01282, KLRC2, TNFRSF10D, NIPA1, STAB1, SLAIN2, LAMTOR3, PIM2, TMEM127, ENSG00000204584, PRR27, ACTL8, KCTD5, ENSG00000280248, FAM13C, MATCAP1, CLEC2B, CASP9, SNORD12,
COMMD5, PCNX3, PLSCR3, MTTP, S100P, RTCB, ARHGAP18, CHURC1-FNTB, CAPN2, CDYL, BCL2L2-PABPN1, RNA5SP458, GABBR2, PRAME-AS, ZFR2, WNK2, IMPACT, UFSP2, ENSG00000233937, TTC3-AS1, SPOCK1, FAM50B, CLPSL2, ENSG00000283494, SNX19,
AAMDC, ZNF93, SP5, HOXB7, UPP1, DLGAP1, AC022182.1, CCNB2, GALNT11, ENSG00000277544, UBTD1, CCDC51, TFB2M, HACL2, AC092868.2, C15orf61, GPN2, ETF1, MIR3646, ENSG00000215127, ARHGAP9, DIPK1B, LINC02480, PRR29, AC016907.2,
PTPN12, ENSG00000225870, AHI1, AC104964.3, ENSG00000238058, YTHDF1, TGFBI, ZZEF1, MAPRE2, GPHN, RNU2-19P, MIR548AU, ACKR2, ADSL, SFN, ETS1-AS1, MIR5091, UBR2, ENSG00000250264, KAZALD1-DT, ENSG00000262728, KTI12, ASH2L, PPP1R35-AS1, SLC20A2,
YWHAZ, KIAA1191, ENSG00000262777, AL357793.1, CALR, LINC00348, BDNF, SPRED2, LINC00278, NUTM1, TRAPPC10, Z82217.1, HECTD1, LOC100419784, ENSG00000283549, AL160408.5, CAV2-DT, CAPN10-DT, PARP9, TMPO, ZNF532, COL4A2-AS2, CYSRT1, CYREN, RPL37P1,
LINC00934, ENSG00000279363, SMTNL2, WNT3, MCF2L, CARS2, ARL6, C9orf163, H4C11, PNP, FBLN5, ENSG00000234761, TECR, ENSG00000267881, KLC2, ENSG00000274381, MAF1, KIF19, ENSG00000279742, RNU2-49P, EMP1, FANCD2, AIP, POLE3, RPL14,
GEMIN4, HMGXB3, MT-TN, ENSG00000279420, PTBP2, KISS1R, ENSG00000223624, REV1, AL136141.1, DENND6B, TAX1BP1-AS1, OPA1, PIPOX, ZNF836, HSD17B11, TMPRSS5, SLC41A3, LIG1, EPHX2, BMP2K-DT, COPZ2, SH3TC2-DT, SULT2B1, WWTR1, ENSG00000268153,
TSKU-AS1, MTMR3, ZNF638, TRIP13, TRNP1, AC097358.2, TXN2, ENSG00000263212, MIR5692C1, AP000892.1, APH1A, ANKLE2, IGF2BP2, GALNTL5, PELP1, AC058791.1, SNORD58A, TRAPPC11, AL049874.3, HAR1B, AC090115.1, TDRD7, WSB1, AC026979.3, MIR4774,
MIR4753, HCRTR1, MYEF2, PTPN11, CSF3R, ENSG00000264845, KATNB1, REXO1, MYO6, HOXA7, CHST14, MX2, AC015853.2, RPL21P98, ENSG00000270917, CACTIN, SLC10A3, TMED1, TCAM1P, COL11A1, IARS2, RARA, KIAA1328, RASSF3-AS1, RNASE4,
DIO2-AS1, MIR4530, KRTAP5-11, PLEKHA5, XRRA1, LOC102723413, ENSG00000227002, EIF4E, ADRA1A, ENSG00000260735, ERICH5, ENSG00000277967, PPP1R14C, MAPRE1, ZBTB12, KMT2C, CDPF1, CUBN, RPS3AP34, LOC107985020, ANKRD44, PHTF2, MTUS1-DT, TPT1, AC010201.1,
ENSG00000282836, RNU6-258P, ENSG00000238108, AC008438.2, CTBP1, RAB4A, AC005999.1, AC027243.1, GRWD1, NEDD8-MDP1, GPD1, MTMR11, SPIRE2, RNU6-1157P, PTGES2-DT, LINC00624, GCN1, OSBP, MKLN1, TRAF7, WFDC12, ABHD10, PARM1-AS1, AC025437.3, GPR107,
SRP54, LINC01257, AL603756.1, UTP4, UGGT1, MRPL1, POLR2F-AS1, H2AC14, LOC124900247, ELOB, COQ9, INTS6L-AS1, ENSG00000230658, MYOM2, RPL35P3, GPBP1, WDR38, SH3GLB1, NSA2, NDUFA3P4, MITF, SLC28A2-AS1, DMAC2L, DGKG, RNF40,
ENSG00000234556, NCAM2, AL512506.1, MIPEP, GALNS, KCTD14, CHI3L2, IFT22, PLOD3, ENSG00000260420, ENSG00000230400, RNU4-1, ZNF326, DNAJC28, LOC100419318, LINC02346, CYP2U1, ECE1, AC005072.1, AC092687.3, TMEM98, UBE2Q1, AC092142.2, LOC105371083, APLP1,
ENSG00000224786, ENSG00000279250, GIN1, TIGD6, SCUBE2, CENPBD1P, ZSCAN23, CDK2, NHSL1, NCBP2, RASAL2, MOK, FLYWCH1-AS1, TMEM258, SLC2A9, RN7SKP99, GLS, LRRC37A5P, AGTRAP, SCN4B, KANSL1L, ENSG00000228161, PHACTR3, GXYLT1, H1-4,
DEFB109F, DNHD1, ENSG00000263917, NECTIN4, LDLRAD4, B4GALT2, BEX1, USP24, RFNG, ARIH1, MRPL35P4, RAB11B-AS1, LIPT2-AS1, C19orf48P, AC011474.2, MCM8-AS1, AC006482.1, RPL31, ENSG00000221990, CRLF3, GPR37L1, ENSG00000259899, FAM151B, CFAP52, MCUB,
SLC19A3, ENSG00000225293, DDX39B, AC242988.1, ZNF414, TTC13, MIR3141, SLC35D2, ENSG00000217801, ANKRD40CL, ZNF587, EFNA4-EFNA3, NHERF1, TTC32, MLYCD, KLHL28, BET1, AC008572.1, FGFRL1, ENSG00000145979, CPT2, ENSG00000219433, ZC3H14, ELK1, CAND1,
AC023389.1, PLA2G7, RNY1P9, KCNE4, ENSG00000223421, PPAN, AC006026.3, PDLIM7, PEAK1, GSX1, IGSF9, ENSG00000253688, AC087289.2, AC115618.1, TTLL11, KCTD18, AF124730.1, ENSG00000231208, ENSG00000258446, SNAP25-AS1, MLH3, EDEM3, PCBP1-AS1, MAPK1, ENSG00000226435,
SNX10-AS1, IGDCC4, RILPL1, RPAP3, ENSG00000231100, EIF2AK3-DT, CHN2, AC084030.1, FKBP8, SCTR-AS1, AC091488.1, PTRH2, WDR26, AKAP3, HTR3D, THAP7, EFCAB13, PPP1R14B, ZNF524, SLC35F6, AC132872.2, RPS12P31, FBN2, ARHGAP17, ACSL6,
ANGPTL1, CLDND2, AC006299.1, LGALS4, AC009630.3, FHIP1A, SYPL1P2, KTN1, ENSG00000280453, RSAD2, RN7SL823P, RITA1, HEXIM2, GANAB, PNMA1, RNF166, VDAC2P4, PDE1B, ZNF322, ICAM1, USP47, AC127496.5, ENSG00000235790, LINC01988, FOXJ3,
FGF11, HSD52, EIF2B3, UXS1, RBMX, LILRA5, RBM42, HOXC10, RRP9, SLC51B, C1orf53, RNU6-41P, MRPS31P5, CHRM3-AS2, CDK13, KTN1-AS1, HNRNPAB, DDX25, ARRB1, OTUD4, SLC6A8, ENSA, BCAN, MIR483, ATP6V0D2,
AL049871.1, ENSG00000257985, MAPK12, AC068675.1, AC137834.2, LINC01780, BIRC2, RNF128, HOXD9, DIAPH3, TNFSF15, ENSG00000224933, CHGB, NKAIN3, AC073655.1, ERBB3, LOC124900536, MAP3K13, POLR3C, RPS15AP1, SORD2P, ENSG00000281311, CCDC86, PIWIL3, ENSG00000279859,
CRIPT, KCTD8, FKBP1B, ZNF559-ZNF177, PYGL, AC103843.1, LINC01703, ENSG00000258674, MCAT, SFRP1, BEX4, EIF6, RAET1G, ENSG00000259416, UBQLN1, AAAS, RELT, ENSG00000231856, YES1, TCF24, CNDP1, TNFSF11, POLR2M, ENSG00000280987, UBXN11,
AL136526.1, INTS8, AC103949.1, SMIM43, SH3RF3, OXA1L, AC079248.1, ACHE, ZNF567, ENSG00000279460, GLYCTK, ID3, ENSG00000242759, MIR22HG, APLN, TMEM108, ZNF830, NKAP, EFNA5, AC004522.3, ENSG00000272282, ROBO4, TSEN34, VAMP4, FAM47E,
RAPGEF4, MSH2, VAPA, ATG4B, COX8A, TFEB, INPP5J, RCN1, EGFLAM, CANX, POGK, CTB-30L5.1, ENSG00000262660, PITPNC1, EPPK1, SNORD32A, MBTPS2, ARHGDIA, ARRDC3-AS1, ENSG00000247317, SEPTIN5, IGSF11, CHURC1, MPG, LOC105371734,
SLC46A3, MBOAT7, ENSG00000228903, MACIR, ENSG00000233509, MAFF, PKM, LOC100506444, ANGPTL2, NOTCH4, ZNF189, FBP2P1, AC136475.7, DAD1, LOC105371062, AC003685.1, ENSG00000267552, NBEAL1, TIMM13, TBP, SEC22B, SNORA33, IFT54, AC128709.1, NLE1,
MCM3AP-AS1, CBLL1-AS1, THOC1, B4GALT7, ENSG00000280187, MDM4, ZBTB17, ATF6-DT, MIR182, ELOA, SLC5A9, LEF1-AS1, NCOR2, HERC6, GARRE1, SLC48A1, S100A10, TGS1, AL031710.2, DEAF1, ENSG00000275646, ENSG00000267852, DAG1, ADTRP, LINC00698,
ANKRD60, ZNF263, ENSG00000234863, SALL2, NAV1, EPB41L4A, WEE2P1, EIF4G1, KLRD1, FDFT1, NECAB3, ZNF217, LOC105369728, ENSG00000235763, TRPT1, ENSG00000226644, ZNF607, POM121, SPARCL1, PRKD1, SLC27A4, POFUT1, FAM168B, ZC3H8, CCNL1,
GRAMD1B, XRCC5, USP46-DT, ZDHHC18, UBE2O, KRT17, LGMN, COL13A1, CIB4, CCDC7, CYB5R2, SLC11A1, LARP6, ENSG00000276609, TLN2-AS2, ZBED11, SNHG3, ENSG00000238168, SCN2A, TRIM59-IFT80, CPNE8, HIC2, PPIL4, MATCAP2, ENSG00000260430,
IKBIP, SMAP1, KRTCAP2, MCOLN3, ARFGEF1-DT, EMILIN2, ENSG00000268889, CPEB1, GASK1B-AS1, AC013762.1, SCN1B, NACAD, MAN2A1, CCDC71L, STAM2, ASB6, ENSG00000237863, PRR11, WFDC5, NR2F2, TGFB3, AC083843.2, NDEL1, N4BP3, APOBEC3C,
AC022784.6, PACRG-AS3, PAN2, WASF2, KHDC1-AS1, MYO3B, FRMD3, ENSG00000277465, CT70, ZNF528-AS1, KBTBD12, RPS10P11, CDC42BPA, ERVFRD-1, TIAM1-AS1, CEP85, AC012150.1, TNPO3, GNPDA1, OR51B5, GEMIN8, ENSG00000267120, STIM1, ORC2, ENSG00000283208,
COMMD6, NAT9, HBZP1, ITGB7, FLVCR1-DT, CNTNAP5, S100A16, CADM4, ZNF773, PEX39, FO704657.1, ELK4, DTX2, TADA2A, SPAG17, DPH6, AC009093.2, ENSG00000259753, NPR3, ATP1B3, HPX, AC124067.4, ZNF419, FUS, RBAK-RBAKDN,
NEIL2, RAPGEF4-AS1, LOC105373496, LOC730668, TRMT10B, VSIG10L, CEP170, SENP6, ATP13A4, ZIM2-AS1, GVINP2, MIR1289-1, WDR5B, SMARCE1, NGFR-AS1, SLC24A4, VSNL1, ATP5PFP2, TCP1, TMEM51, KCNC1, SNORD3E, NADK, ZNF354B, MRPS12,
HUS1B, PMFBP1, SLC12A8, DCLRE1A, AP3M1, UFL1, SPECC1L, IGF2BP1, CLCN6, SFTPC, MIR4450, LOC101927344, SLC9C2, TENT5A, BIN3, LINC01910, MIR6767, H2BC21, KHDRBS3, PEX16, ZFYVE28, PLEKHB1, RBFOX2, FAM89A, ACRBP,
PTPN6, ENSG00000234535, AC002511.2, LINC01600, LINC01260, RAB38, NCAPH2, DNAJC3, EIF2A, TRAM2-AS1, SLC37A2, LAMTOR5-AS1, PREX2, KLF4, RNU6-865P, H2BC17, Telomerase-vert, RPL37, NYX, OXNAD1, OTOAP1, DUSP12, LINC02458, MS4A7, ENSG00000267178,
SNORD52, FLOT1, AKR7L, TMEM263-DT, AL359182.1, NCAM1-AS2, RPL10AP12, ENSG00000141858, SPINDOC, ENSG00000242736, STAT4-AS1, PXT1, ALDH7A1P2, MARCKS, RB1-DT, ZNF460-AS1, GFAP, AC004067.1, ENSG00000274934, AL132796.2, ZNF526, TBX4, ARFGEF2, BET1L, PDE4D,
RICTOR, RPS15AP24, KLHL34, TBC1D13, TMEM132C, ENSG00000237669, SMIM29, RHBG, ENSG00000242073, ENSG00000283563, COLQ, TRGV5, TUBA1C, PROM2, DHX35, ENSG00000266988, GPATCH3, CCR6, ENSG00000218713, ENDOD1, SLC7A6OS, NID2, AHCYL2, NACC2, DRAM2,
DOLK, DST, AC104232.2, UHRF1, SNU13, LRRC3-DT, ENSG00000249738, SIPA1L1, ANXA9, LINC01762, C8orf88, ENSG00000224441, PIM1, ENSG00000267692, AIMP2, CACNB4, LDLRAP1, LMNA, C8G, LOC124904522, CCR1, ABCD3, MSRB2, GIMAP2, SLC7A5,
AL022323.5, RPGR, TFAM, ERMP1, RNU7-116P, LOXHD1, NUP210L, RN7SKP92, STOX1, NUP214, SRP14, MRPL12, FAM241A, ENSG00000225981, AC129807.1, ENSG00000267456, OPTN, LOC124903423, ENSG00000268750, SLC14A1, SEC22A, MAF, CX3CR1, RSU1, ZBTB7A,
MON1A, AC008686.1, ENSG00000279174, STK17A, NRF1, TRIM71, PPT2, SCRN2, MCTS2, GK, STYK1, TGFB1, ENSG00000230918, PDE4A, ENSG00000271474, CMTR1, DPPA5P2, GLB1, KIAA1958, RNU6-92P, TCEANC, ENSG00000115239, HILPDA-AS1, KSR1, AC092143.2,
ARHGAP11B-DT, LOC124904072, CDK6-AS1, AC005597.1, DLL1, AL357033.3, LCIIAR, MYBBP1A, ENSG00000253379, ENSG00000266036, RRAS2, SPRED1, DAXX, ENSG00000245330, TIMM29, ZBTB24, PPP2R3A, SYT4, DPEP2NB, ENSG00000237586, ENSG00000236054, NUDT5, ELN, ADM5, IRF3,
LINC02932, MRPL33, FAM124A, MRPS22, AC087741.1, CRLF1, RPL7AP81, RPL31P29, BFSP2, ZNF81, PARP11, NPL, TDRKH, CUL4B, ENSG00000259676, ENSG00000263154, NOCT, SLC44A4, ENSG00000260404, SLC25A45, SLC4A5, CHERP, MIR6853, POLL, ENSG00000274647,
ALG2, RPLP1, MIER2, SLC19A1, AP1G2, KRT73, KCNT1, NUBP1, HLA-G, IFITM10, PLSCR2, NAB1, EPN2-AS1, SPNS3, ENSG00000259171, NTS, PPP2CA, LRRC37B, CPM, SNORD60, TMEM185A, DPY19L2P2, ENSG00000260658, IGLV1-40, LINC01447,
ENSG00000251209, PDE2A-AS1, RGS5, PEG10, CBLB, ADSS2, ENTPD5, MIR1976, ARHGDIB, SH3GL2, C12orf60, HNRNPH1, ZNF256, RNA5SP179, ARL9, ALMS1, AC064807.3, AC008760.2, MTMR2, ANPEP, RPL29, LINC01970, MBOAT1, ACIN1, EXOC5,
PDCD6IP-DT, PTPN5, STX8, AZI2, FAM3B, UBXN6, PRIM2, ECH1, GP9, ACADVL, ENSG00000270419, ENSG00000255051, ENSG00000225066, RN7SL704P, ENSG00000279491, ZNF672, ZBBX, CYP2E1, CFAP58, OXA1L-DT, ZNF714, SCARF2, RPS28, NDUFA1, LOC124906209,
CCDC154, LGR4, LRTM2, LARGE-AS1, LINC02037, ENSG00000267228, BTG3, FOSL2-AS1, MRPL35, C2orf92, FUZ, FGF9, TRAPPC3, TAF1D, IL2RG, ANKRD49, LOC100130612, MED13, ENSG00000253341, PPP6R3, MGST1, SAGE1, PIP4K2C, FNDC4, NDUFAB1P1,
RAX2, CAMKMT, ENSG00000249844, UNC5A, ENSG00000263307, ENSG00000267737, SLC22A15, GFM1, CTTN, SLC17A5, ARL16, RAB31, PCBP1, RPS3, KLF6, FIRRE, ENSG00000231207, PSMB9, ENSG00000266904, ENSG00000274346, WWC2-AS2, FAM86B2, IDH3G, DCTN3, BBIP1,
NSMAF, LGI3, POU2AF1, FAM20C, PLK4, CTF2P, ARID2, ARSA, ENSG00000226419, CNPY2, HECA, UBE2D1, ZNF674-AS1, LINC02610, PRSS27, CDC25C, PHF1, ENSG00000278330, FHL3, POP4, CLCA4, ZNF892, AL591845.1, RBM27, SNORA73A,
SRPK2, LNX2, BTK, ENSG00000250770, SLMAP, AC100778.2, DGKD, ARL11, SSX2IP, CTF1, GEMIN6, ENSG00000215464, AURKB, NARF-AS2, ENSG00000214111, LINC01339, AL121944.1, AC005614.1, RRAS, DAB2IP, CUX1, SOD1P2, LRRC23, RPS12P9, BCL2L12,
ZNHIT2, PPEF1, POU5F1, CDS1, TMEM131L, PFDN4, CPT1A, GRM5, ELAPOR2, IFT25, MLST8, USP49, PSMD5, ENSG00000233684, AC040963.1, ENSG00000249661, PLSCR1, TNPO2, ADAM22, FYB1, ENSG00000283577, LINC02541, IFNGR2, ENSG00000280050, CD22,
KLC4, ENSG00000259348, SNHG12, NFKBIB, GNG12, LAMA1, ACACA, FAM228B, TMEM214, SEPTIN4, SLC49A3, ARFGAP2, ZBTB44, MPLKIP, KLHL6-AS1, HMBS, MNT, CRTAP, CFAP91, NUP50, LOC107986453, FZD1, KLF2-DT, ENSG00000214796, LOC124902709,
SLC12A9-AS1, AC010271.2, RASIP1, AL513320.1, OR6V1, RPL31P25, HYLS1, SLC9A8, FSTL3, SETD1A, NPDC1, ENSG00000255054, GRIPAP1, LINC01802, ENSG00000229492, NCR3LG1, PSMA7, PNPLA7, EXOC2, ENSG00000170919, RIC1, TMPRSS4, PEF1, PRMT8, ZNF354C,
FZD5, CDH13-AS2, TNNT1, TRMT10BP1, MAP1LC3B, SNX8, POP1, DBX1, EPS8L2, ARPC2, GGA1, AC015871.4, NDUFA12, PHLPP2, ENSG00000271980, COPS5P2, COPS8, SERPINB1, ENSG00000239911, YBEY, YPEL4, CDK9, NUBPL, ENO1P3, PPP2R2C,
HLX, LOC112268270, PLS3-AS1, RXRB, ENSG00000270249, EIF3F, TPM1, RN7SL685P, HERPUD2, PPIC, TWNK, DUSP15, RNU6-272P, RNVU1-4, ENSG00000277206, NR2C1, BNC1, ENSG00000272894, COL9A3, Z97353.2, LOC112268198, NOL8, LINC03002, SRBD1, MSL3,
MTBP, LOC124907725, AC126763.1, EPDR1, PACRG-AS1, AL592166.1, MIR7153, DCP1A, SNX16, CDAN1, CTSO, TRIR, EIPR1, FYTTD1, MRPS5, ARHGAP8, IPO11, ENSG00000280340, POLR3G, LOC102723701, SNORD115-39, TMPPE, EEF1AKMT2, CLCNKA, ZNF560,
PPARA, AC078776.1, OLFM2, HHIP, TNKS2-DT, IREB2, KALRN, NT5DC1P2, UBXN2A, ENSG00000259275, KLHDC2, ENSG00000219159, ZMAT5, MMAB, OR51E1, ENSG00000267404, ENSG00000269139, GMFB, C10orf55, ATF1, NLK, ENSG00000275502, CLDN23, TMEM164, GTF3C2,
CTTNBP2, PSMB5, ENSG00000204434, ENSG00000250403, ENSG00000224128, AC022535.1, AC009318.2, MPDU1, GPR3, PLCH1, OSCP1, GRTP1, CILK1, AL442128.2, PIWIL4, PRODHLP, DDX39B-AS1, TMEM179B, ALDH2, AL035541.1, MFSD1, MBD3, ARHGEF10L, M6PR, HHIPL1,
NT5DC4, PIK3R2, C2orf42, ENSG00000223745, ENSG00000226355, FOXO3, ENSG00000259088, AQP4-AS1, MZT1, SNAI1, CARF, ENSG00000251535, RAE1, ATP4A, PPP1R11, FGFR3P2, DIRC3, PSTPIP1, CSH2, DAZAP1, EFCAB8, PHF6, HSD3B7, MAP1LC3A, DNM1P47,
MIOS, KIF1A, GPAT3, CBLIF, ZNF266, MDH1B, RFX5-AS1, LETM2, ENSG00000199480, LRRC58, NUP188, ZNF35, ENSG00000246889, NUP43, STX2, UCN2, LOC286177, ENSG00000273062, NEXN, RALGAPA1, AL035252.3, SAP30L-AS1, NCOA4, NUDT4, FKTN,
C12orf42, ENSG00000270982, COL6A1, ATP7B, SNHG1, IVNS1ABP, SNHG21, KIF6, AC108142.1, ENSG00000280300, TXNRD1-AS1, CDKN1B, INKA1, LDHC, ZC3H4, KDM8, C9orf40, ENSG00000237298, MIR3154, ZNF182, RABEPK, GNG10, GPX1, METTL23, PHKG1,
TRAJ7, TMBIM6, TMEM50A, VPS37D, AL449266.1, ADAM9, MIR6819, SH2D3C, ENSG00000274086, AL365181.3, MADCAM1, ATP5PD, YKT6, ABCC10, CD320, RPS7, APPL2, TTC23L, ASAH2B, FAM163A, ILKAP, ACTR8, KLF5, TWSG1, LINC00658,
ADAD2-AS1, MAN2C1, PDE5A, FXYD3, IRAK1, ERICH6-AS1, ENSG00000229694, FBLN7, EAPP, PRKAB1, AC044798.2, RNF17, TAF2, RNA5SP422, SNORA63, ENSG00000258048, RN7SKP23, ORC5, LINC01962, ZCCHC17, TBC1D20, UNC5D, TTC39C-AS1, CCDC107, AL356441.1,
QTRT1P1, CIAO1, KRTAP9-10P, TTK, GATAD2B, COPS8-DT, DNPEP-AS1, AL451085.1, MRRF, GABRA1, SEMA5A, PNRC1-DT, COX7B, PGAM2, AC007333.1, CFAP53, MPDU1-AS1, PROK1, MRPL30, BHLHA15, LINC01518, HERPUD1, ENSG00000228323, DDX1, PLAUR,
PLD3, CCDC126, GYPE, PNMA2, LOC100533852, LOC127814295, AL354892.1, AC000403.1, LINC00424, DIS3L2, ACSBG2, LINC01562, TMEM61, TNFSF8, SNRNP35, CCDC12, ZYX, CT66, ENSG00000226478, SLC25A35, PPID, ENSG00000250771, TULP3, SMAD1, TXNIP,
PRKAR2B, LINC01465, MRPL46, AC006960.3, PLRG1, AP3S2, ENSG00000270919, RAB8B, AGBL5, EPHA4, SLCO3A1, FAM50A, AC078960.1, C2orf68, MIR6737, LOC100506274, AC078880.4, OTUB1, ADGRE1, EBF1, NEGR1, MTND5P3, LOC105372295, CCDC6, ASCC1,
ERVW-1, RNU6-857P, TSLIG2, PBX3, MATN1-AS1, ENSG00000257433, PDIA2, P4HTM, ICAM2, RPL21P119, QSOX1, AFDN, AC010422.2, TNFSF13B, CCDC3, EXOSC4, LINC02071, LINC01822, L3HYPDH, MYH14, AC009812.1, PPBPP2, PRECSIT, ENSG00000231933, KRTAP9-2,
ENSG00000236818, NCOA2, HTT-AS, SLC9A3P2, TTC27, CU104787.1, STARD9, ENSG00000272741, POLR3B, LINC01133, ENSG00000225194, AL008726.1, LINC02248, RAB11A, LINC01664, RPL10P5, AL133329.1, RNU6-1053P, SNORA44, COPS7B, ZNF19, DUSP28, DCAF17, ENSG00000230530, ENSG00000272752,
TTC31, DLGAP4-AS1, AC079414.3, MIR4472-1, ENSG00000197099, RIMBP2, STXBP1, MXI1, AC116351.2, RWDD3-DT, SNX1, IRAG1, POLE4, JAK2, ENSG00000276670, GAPVD1, ZNF232, ENSG00000275157, MUC1, EXOC8, RNA5SP417, METTL1, BRINP3, AC092119.3, AC012368.1,
ENSG00000227121, MRE11, MATN1, SNORA69, PHYHIP, CENPI, KLF7, HACE1, AL122008.1, LSM7, SPAG1, ADAMTSL4-AS2, MED31, SEPTIN7-DT, SYNC, ENSG00000231703, NRDC, KIRREL2, MREG, LOC124905013, M1AP, RHBDD2, SMG9, LAMP1, TMEM229B,
SUGT1P4-STRA6LP-CCDC180, DPH6-DT, TSR3, LINC01010, ENSG00000249238, HARBI1, ZNF395, ENSG00000260641, AL592071.1, SNRNP25, DOK3, ENSG00000233998, ENSG00000234683, ADAT3, AUP1, RALY, ENSG00000237749, ENSG00000272298, MRPL19, CDK6, MAPK8IP3, LARGE1, POLR1E, ENSG00000229922, UBE2W,
EPS8L1, MFSD2B, ATP6V0A4, AC015819.2, LIG4, ST3GAL5, AC020558.1, AC098934.4, LINC00870, FAM86DP, GCSIR, JDP2, TMUB1, HSPB7, ZNF34, PC, CNKSR2, MIGA2, UQCC6, FURIN, CAMSAP2, FRG1HP, AC079447.1, SEMA4C, SPAG5
